histamine transport
Homo sapiens, Harmonizome dataset GO Biological Process Annotations 2015

The directed movement of histamine into, out of or within a cell, or between cells, by means of some agent such as a transporter or pore. Histamine is a physiologically active amine, found in plant and animal tissue and released from mast cells as part of an allergic reaction in humans. (Gene Ontology, GO_0051608)

Link: http://amigo.geneontology.org/amigo/term/GO:0051608
Set type: biological process

Genes (11):
- SNAP23 (synaptosome associated protein 23)
- ADA (adenosine deaminase)
- ADCYAP1 (adenylate cyclase activating polypeptide 1)
- LYN (LYN proto-oncogene, Src family tyrosine kinase)
- YWHAZ (tyrosine 3-monooxygenase/tryptophan 5-monooxygenase activation protein zeta)
- ADORA3 (adenosine A3 receptor)
- BTK (Bruton tyrosine kinase)
- EDN1 (endothelin 1)
- SLC22A3 (solute carrier family 22 member 3)
- SLC22A2 (solute carrier family 22 member 2)
- EDNRA (endothelin receptor type A)
